dCMP deaminase activity
Danio rerio, Gene Ontology annotations

Catalysis of the reaction: dCMP + H2O = dUMP + NH4+.

Identifier: GO:0004132
Parent terms: is a hydrolase activity, acting on carbon-nitrogen (but not peptide) bonds, in cyclic amidines; is a deaminase activity
Aspect: molecular function
Evidence codes: IBA biological aspect of ancestor

Genes annotated directly (1):
- cdadc1 (cytidine and dCMP deaminase domain containing 1): enables, IBA
